mislocalized protein during vegetative growth
Schizosaccharomyces pombe, PomBase single-locus phenotype annotations

A cell phenotype observed in the vegetative growth phase of the life cycle in which a protein is observed in a particular location where it is not normally found.

Identifier: FYPO:0000782
Synonyms: mislocalised protein during vegetative growth
Parent terms: is a mislocalized protein; is a abnormal cellular physical quality phenotype during vegetative growth
Child terms with annotated genes: protein mislocalized to cytoplasm during vegetative growth (122); protein mislocalized to nucleus during vegetative growth (30); protein mislocalized to centromere (2); loss of punctate cytoplasmic protein localization (12); protein mislocalized to actin cortical patch (3); decreased punctate nuclear protein localization (21); protein mislocalized to eisosome (1); protein mislocalized to astral microtubule during mitosis (3); increased punctate cytoplasmic protein localization (10); protein mislocalized to cell tip (5); protein mislocalized to lateral cell cortex (6); increased punctate nuclear protein localization (4); protein mislocalized to actin cable (1); protein mislocalized to plasma membrane during vegetative growth (2); mislocalized protein distributed in cell cortex (4); decreased protein localization to cell cortex of cell tip, with protein distributed in cortex (9); abnormal protein localization to medial cortex, with protein distributed in cell cortex, during vegetative growth (7); protein mislocalized to cell surface during vegetative growth (1)

Genes whose perturbation gives this phenotype (2):
- duc1 (protein duc1): duc1-Y374A,F375A (amino_acid_mutation, Not assayed or wild type, microscopy) PMID:39239853
- scd2 (Cdc42 GTPase complex scaffold subunit Scd2): scd2delta (deletion, microscopy) PMID:21849474

Further genes annotated to more specific terms (200):
acp2, ain1, alp14, alp7, ank1, any1, apl1, apl2, apl3, apl4, apm1, arf6, arp3, asf1, ask1, bgs1, bgs3, blt1, brc1, bur6, byr2, cbf11, cbf12, ccq1, cdc13,
cdc15, cdc17, cdc20, cdc45, cdr2, chc1, clp1, clr4, cnp20, cpc2, crb2, crm1, csi1, cta4, ctr4, ctr5, cuf1, cut1, cut15, cut8, cyr1, dad1, ddb1, dis2, dsk1,
duo1, elf1, emp46, end4, epr1, erd1, erg2, erg4, erg5, erg6, erh1, exo2, fep1, fim1, for3, fsv1, ftp105, fus1, gap1, gef2, ghs2, gms1, grx4, gtr1, gtr2,
hba1, hsk1, hsp104, hub1, hus5, iml1, imp1, int6, its3, kin1, klp2, klp6, ksg1, lam1, lam2, lkh1, lsk1, lsm1, mac1, mcm2, mcm4, mcm6, mcm7, mdb1, meu17,
mid1, mid2, mmf1, mmi1, moc3, moe1, mor2, mto1, mto2, mts4, mug135, mug33, myo1, myo2, myo52, myp2, npr2, npr3, nrm1, nro1, nse6, opy1, orb6, pap1, pcf1,
pcr1, pdc2, pdp1, php4, pkd2, plo1, pol1, pom1, pos1, psf2, pub1, rad21, rad3, rad4, raf1, raf2, ras1, res2, rga4, rga6, rga7, rgp1, rho1, rho3, rho4,
ric1, rik1, rna14, rng10, rng2, rpn11, rps23, rpt2, rrp2, ryh1, saf5, scd1, scs22, sec3, sec8, sfp47, sid2, sim3, sla1, slf1, smn1, snx3, spa2, spc34, spd1,
spn4, spo9, sty1, swi3, swi6, tea1, tea2, tea3, tea4, tip1, top2, trx1, trz1, trz2, tsc2, ump1, vas2, vps10, vps17, vps35, vps5, yip11, ync13, yox1, ypt3
